Organism: Homo sapiens
Source: Harmonizome dataset GO Molecular Function Annotations 2015
Set type: molecular function

Genes (64):
EPHA5, IGF1R, PDGFRL, MERTK, ROR2, MUSK, EPHB3, EFNB3, FLT1, EPHA3, FGFR1, NPTN, TYRO3, LTK, EFEMP1, TRIM27, FGFRL1, EPHA6, FGFR3, EPHA2, NRP1, MET, NTRK3, IGF2R, MST1R,
ROR1, FGFR2, RYK, EPHA10, TEK, EPHB2, CRIM1, NTRK1, EPHB4, EFNA3, ALK, PDGFRB, ERBB4, ERBB2, FGFR4, FLT4, KIT, CSF1R, EPHA8, NRP2, EGFR, INSR, EFNA4, RET, FLT3,
DDR1, EPHB1, INSRR, EPHA4, NTRK2, EPHA1, AXL, PDGFRA, TIE1, DDR2, ROS1, EPHA7, EPHB6, KDR

Set: transmembrane receptor protein tyrosine kinase activity
Combining with a signal and transmitting the signal from one side of the membrane to the other to initiate a change in cell activity by catalysis of the reaction: ATP + a protein-L-tyrosine = ADP + a protein-L-tyrosine phosphate. (Gene Ontology, GO_0004714)
Link: http://amigo.geneontology.org/amigo/term/GO:0004714
